Organism: Bos taurus
Source: Gene Ontology annotations
Aspect: molecular function
Evidence codes: IBA biological aspect of ancestor; IEA electronic annotation

Genes annotated directly (6):
- B4GALT4 (beta-1,4-galactosyltransferase 4): enables, IBA
- B4GALT1 (beta-1,4-galactosyltransferase 1): enables, IEA
- B4GALT6 (beta-1,4-galactosyltransferase 6): enables, IEA
- F6QK68: enables, IEA
- B3GNT6 (UDP-GlcNAc:betaGal beta-1,3-N-acetylglucosaminyltransferase 6): enables, IBA; IEA
- B4GALT3 (beta-1,4-galactosyltransferase 3): enables, IEA; IBA

Further genes annotated to more specific terms (12):
- B3GALT1 (beta-1,3-galactosyltransferase 1)
- LALBA (lactalbumin alpha)
- UGT8 (UDP glycosyltransferase 8)
- PLOD3 (procollagen-lysine,2-oxoglutarate 5-dioxygenase 3)
- B3GALT6 (beta-1,3-galactosyltransferase 6)
- GGTA1 (glycoprotein alpha-galactosyltransferase 1)
- COLGALT2
- B4GALT5 (beta-1,4-galactosyltransferase 5)
- B4GALT2 (beta-1,4-galactosyltransferase 2)
- COLGALT1
- C1GALT1 (core 1 synthase, glycoprotein-N-acetylgalactosamine 3-beta-galactosyltransferase 1)
- A4GALT (alpha 1,4-galactosyltransferase)

GO term: galactosyltransferase activity
Catalysis of the transfer of a galactosyl group to an acceptor molecule, typically another carbohydrate or a lipid.
Identifier: GO:0008378
Parent terms: is a hexosyltransferase activity
Child terms with annotated genes: UDP-galactosyltransferase activity (17); beta-1,3-galactosyltransferase activity (2)
